Gene list: Medication atenolol 20003 1140866738
Species: Homo sapiens
Database: Enrichr library UK Biobank GWAS v1
Set type: genes mapped to variants associated with a trait
Resource: https://www.ukbiobank.ac.uk/tag/gwas/

Genes (13):
RPH3A, RSPO3, FGD5, FGF5, NOS3, FURIN, ATXN2, CABCOCO1, CDKN2B, PLCB1, CASZ1, ZNF831, NAA25
